Organism: Dictyostelium discoideum
Source: Gene Ontology annotations
Aspect: biological process
Evidence codes: IEA electronic annotation

Genes annotated directly (1):
- DG1039 (MPN/PAD-1 domain-containing protein): involved in, IEA

GO term: protein K63-linked deubiquitination
A protein deubiquitination process in which a K63-linked ubiquitin chain, i.e. a polymer of ubiquitin formed by linkages between lysine residues at position 63 of the ubiquitin monomers, is removed from a protein.
Identifier: GO:0070536
Parent terms: is a protein deubiquitination
